# aminomethyltransferase activity

Organism: Xenopus tropicalis
Source: Gene Ontology annotations
Aspect: molecular function
Evidence codes: IBA biological aspect of ancestor; IEA electronic annotation

Catalysis of the reaction: N(6)-[(R)-S(8)-aminomethyldihydrolipoyl]-L-lysyl-[protein] + (6S)-5,6,7,8-tetrahydrofolate = N(6)-[(R)-dihydrolipoyl]-L-lysyl-[protein] + (6R)-5,10-methylene-5,6,7,8-tetrahydrofolate + NH4+.

Genes annotated directly (3):
- amt (aminomethyltransferase): enables, IEA; IBA
- dmgdh (dimethylglycine dehydrogenase): enables, IBA
- sardh (sarcosine dehydrogenase): enables, IBA

Identifier: GO:0004047
Parent terms: is a hydroxymethyl-, formyl- and related transferase activity
